Secretory cell, Uterus, Endometrial tumour
Homo sapiens, CellMarker 2.0

Cell Ontology: CL:0000151
Papers: Single cell transcriptomes of normal endometrial derived organoids uncover novel cell type markers and cryptic differentiation of primary tumours. The Journal of pathology 2020 (PMID 32686114)
Tissue: Uterus
Condition: Endometrial tumour

Marker genes (1):
- MPST (mercaptopyruvate sulfurtransferase): experiment (PMID 32686114)
